# Hyporeflexia of lower limbs

Organism: Homo sapiens
Source: Enrichr library DisGeNET
Set type: genes associated with a disease
Resource: https://www.disgenet.org

Genes (11):
- MYOT (myotilin)
- ATL3 (atlastin GTPase 3)
- HSPB1 (heat shock protein family B (small) member 1)
- HSPB8 (heat shock protein family B (small) member 8)
- DES (desmin)
- HSPB3 (heat shock protein family B (small) member 3)
- STIM1 (stromal interaction molecule 1)
- MAG (myelin associated glycoprotein)
- ADSS1 (adenylosuccinate synthase 1)
- GAN (gigaxonin)
- LDB3 (LIM domain binding 3)
